KLF10 (KLF transcription factor 10)
Homo sapiens, ChEA3 tissue library, hematopoietic

Content: genes co-expressed with the factor in samples of this tissue

Co-expressed genes (300):
SLC2A3, RP11-540B6.2, FBXL9P, RP11-175G14.2, AC096921.2, ZNF618, VSIG10L, PIGK, RP11-395P16.1, BTG1P1, ZNF564, OLFM3, TMEM196, KAT8, RGPD5, SLCO1B3, SPRY2, ATG4A, NBEAP3, GLULP5, SLC25A32, C1orf56, RP11-395G17.1, DNAL4, NANOGP9,
PDE4D, RP11-798K23.3, CFI, FNIP1, BHLHE40, AQP5, MLLT3, HS3ST3A1, SKIL, EIF1P6, MIDEAS, TEKTIP1, HSPD1P7, C18orf63, RGPD6, SLC68A1, RANBP6, OXGR1, NANOGP7, DEFB113, HLA-DPA3, ENKUR, TAS2R20, LUZP1, JAK3,
UBE2D3, ZNF577, RP11-236F9.2, SARAF, ID2, EIF2S3, GADD45B, CHRAC1, RP11-1E1.2, ANKRD28, OR2X1P, MCTP1, CSRNP1, ETV3, PSMB4, HERC2P10, CTTN, HIF1A, CHIA, LLNLR-285B5.1, FNDC9, ERN2, CGA, GCNT1, ADAM17,
ARHGDIB, RP1-228P16.7, TSSK3, IFITM3, AC018638.1, SPTBN1, ELL2P1, RP11-259G18.1, STMN4, EIF1, KLF9, TLE3, RP11-277E18.2, GSTM1, MYADM, ARFGAP3, CDS2, COPB1, TRIM8, RIT1, SERPING1, SH3BGRL3, KIAA1191, FIGN, EAF1,
TM4SF1, PLK3, HLA-DRA, IRF1, YPEL5, DMAC2, MOS, HLA-DMA, ARPC2, MIDN, RPL7P32, NFIB, PTMAP4, HLA-DRB5, YPEL2, HBEGF, CAGE1, PTRH2, HMGN1P20, WTAP, PTGS2, COA5, DUOXA2, KLHL15, PTK2,
IRF2BP2, LRRC4C, BSCL2, ARIH1, NR4A1, ABHD13, IGHVII-74-1, PIM3, NR4A2, GJB7, TSC22D3, TOR1AIP2, CARD19, RP11-112N19.1, DAZAP2, ZFP36, TUBB3P1, PPP3CA, STK33P1, MAPK6, TATDN2P1, PTBP2, PPP1CB, NLRP5, RP11-744K17.8,
UBC, PEAR1, FKBP9, MPL, ZBTB21, TACC1, S100A16, TP53INP1, CTD-2560C21.1, DENND5A, RHOG, B9D2, RPS10P16, BCL6, TAT, GTF2B, XXBAC-BPG181M17.5, NBPF12, DDX6P2, RP11-712L6.8, RP1-317E23.6, TP53BP1, TNKS2, TDRKH, IGHJ1,
CDRT15P10, UBA7, ARRDC3, STX11, RP11-426L16.10, STAT3, ADAMTS7P4, PGAM3P, AC092570.4, ICAM1, TC2N, RNF139, PURB, RPL3, DDIT3, ERI1, GORAB, NOL4L, EEF1A1, TSC22D2, DCUN1D3, BP-2171C21.4, PIGR, IMPDH1P10, TLR2,
ZNF331, BTF3P14, CCNL1, TSTD1, FOSL2, VMP1, DOCK5, DUTP2, SMAD7, ZC3H12A, RBM39, RP11-1180F24.3, RP11-208G20.3, SLC4A5, RP11-23E10.4, SGK1, RP1-232L24.2, NPAP1P3, ZNF726, ZFP2, MAP3K8, RIPK2, CH17-60O17.6, RPS11, RP11-424M22.1,
AC245100.1, CCDC85C, TAMALIN, SPX, RPL31P52, AL078584.1, NT5CP1, CDH26, RP11-514P8.7, SRP68P1, CTA-246H3.8, ABCB1, PRXL2C, IGHJ3, LRRC75A, SPMIP8, YWHAZ, CSGALNACT2, RP11-38O14.6, TAPBP, PPP1R12B, BZW1, EOGT, DDX5, DSG2,
RP11-552J9.6, WDR45B, ETF1, DPYSL2, BCL3, DENND6B, RPL30, CARMIL1, RP11-113D19.9, CLK1, RGS22, PER1, PPIAP11, SEL1L, BNIP2, CDK9, SGCZ, IAH1, LINC00328-2P, MIER1, RP11-15H20.8, PDE4B, CHIC2, RP11-12J10.3, MTMR10,
ZNF736P9Y, FBXO3, PMF1, ADGRE1, TECR, SGF29, RP11-241I20.5, ISCA1P1, PPP1R15A, NFKBID, IFFO2, S100B, NOTO, CHMP2B, ZNF711, SLC5A1, ITGB8, CD52, GZF1, THEMIS2, RP11-19G24.1, IRF2BPL, MKRN9P, CFTR, ZFY
